# ZNF91 (zinc finger protein 91)

Organism: Homo sapiens
Source: ChEA3 tissue library, heart
Content: genes co-expressed with the factor in samples of this tissue

Co-expressed genes (300):
MYO9A CEP350 TNRC6B ASH1L LNPEP BDP1 FAM135A AGO3 PPP1R9A SCAF8 HECTD1 TRPM7 ARHGAP5 ZNF562 SPG11 LPP ATAD2B DMD C6orf163 ZNF780B APC NCOA2 AGTPBP1 BIRC6 MKLN1
ZNF483 ZNF680 ZNF141 WDFY3 N4BP2L2 GDAP2 CEP192 ERCC6L2 HERC1 AKAP9 MLH3 STK3 PHC3 MPDZ BLTP1 DENND4C ZFYVE16 ZNF431 PCM1 SMG1P3 UBN2 ARFGEF1 RNF180 ZBTB25 SETX
ZNF426 ZC3H12C ZNF527 FNIP1 RP11-849F2.7 ZNF546 BRD10 ZDHHC15 ZNF283 RASAL2 ZNF776 TUT4 SLC60A2 REV3L VPS8 RALGAPA1 CDKAL1 INO80D PCNX1 RICTOR SYNE2 MAP3K2 LCLAT1 CDKL5 SENP7
HELB KLRD1 KMT2C TMEM212 ZNF26 STK33 RANBP2 ZNF460 CENPC SYDE2 FGD4 LRRC57 ZSCAN30 RAPGEF6 DYRK1A ATF7IP NBAS HTN3 CRYBG3 RAPGEF2 NFIA ZNF493 SCAF11 CTNNA3 ZFX
AL023806.1 OTULIN KLF12 ZNF17 ZNF644 DENND1B KRABD2 HIPK3 FILIP1 PDE6A SLK ZNF254 MAP3K4 ZNF772 NUFIP2 CNKSR3 SNX13 NHLRC2 ANKRD26 CCDC122 ZNF480 ZNF81 ARFGEF2 ZBTB44 SP4
MTR CHD9 ZNF559 TCEANC2 ZNF33A ANK2 ZNF805 DPY19L2P2 PCDH9 CYB5R5 ZNF451 ZNF595 AKAP6 ZNF615 ZNF268 MYCBP2 ZNF445 ICE2 NPFFR1 MRPL42 ZNF788P TTC21B USF3 GK5 ZNF407
MDM4 MTND1P21 ZNF250 RP11-474L11.5 ASB3 SHISA9 USP8 DDX6 CHD6 ZNF793 MORC3 ZKSCAN3 ZFP14 PCDHA4 SETDB2 RP11-536C10.3 EMSY TRMT9B EFCAB6 ABCC9 PCDHGB8P KAT6B PLD1 ZNF619 TBC1D32
KIF1B ELF2 BRAF MLANA ATM JMJD1C BMPR1A ZNF44 ZNF543 MTPAP MBD5 UBR1 MTMR9 ATE1 NCKAP5 ZNF782 ZBTB20 ZYG11B SMG1 USP24 ZNF728 SMAD2 ZBED6 CEP43 ZNF594
DST ZNF429 SFMBT2 AGO4 METTL25 ZC3H11D CCDC144BP ASXL2 POLK MTRNR2L1 SPATA6L CRPPA ANKRD17 ZNF585B CCDC7 ZNF704 UBR5 SFMBT1 RP11-213G2.3 RP11-767N6.2 OPHN1 PDS5B RP11-709A23.2 ZNF568 VCPIP1
ZNF518B DOP1A IKZF2 ATP8A1 ZNF606 ZNF780A GCFC2 LTN1 TTN LATS1 AKR1B15 ZBTB10 DPY19L1P1 ATRX POU5F2 HNRNPA1P54 ZNF333 TCP11L2 ANKRD36 MTO1 LRRTM2 KIAA0825 KRIT1 HECW2 KLHL24
AFG1L CAMSAP2 ZNF548 VWA8 RP11-315D13.1 TMEM106B TMEM170B VPS13D SPHKAP CSRNP3 KMT2E VPS13C CCDC30 AKAP11 KYNU NF1 BTBD8 AC000367.1 HOOK3 C4BPB SUMO4 INTS2 RP11-169L17.3 DDX10P1 MPV17L
RALGAPA2 C3orf70 ZNF708 APPL1 SMAD5 NR2C2 KIR3DX1 SHPRH VPS13B ZNF99 GLIPR1L2 SPTBN1 MPHOSPH9 GIGYF2 ANKRD36C RALGAPA1P1 XIAP PIK3R4 ZNF726 UBR3 SPATA6 ARHGEF12 RP1-76C18.1 PCDHGA9 GPALPP1
